Phenotype: heart valve hyperplasia
Species: Mus musculus
Database: Mouse Genome Informatics, Mammalian Phenotype annotations of single-gene genotypes
Description: increase in the number of normal cells in normal arrangement in any of the heart valves, typically resulting in increased size
Identifier: MP:0003958
Synonyms: hyperplastic cardiac valves; hyperplastic heart valves
Parent terms: is a abnormal heart valve morphology
Child terms with annotated genes: atrioventricular valve hyperplasia (1); semilunar valve hyperplasia (4)

Genes whose perturbation gives this phenotype (6):
- Arsb (arylsulfatase B): Arsb<tm1Cptr>/Arsb<tm1Cptr> PMID:12904606
- Cyp26b1 (cytochrome P450, family 26, subfamily b, polypeptide 1): Cyp26b1<em1Oncl>/Cyp26b1<em1Oncl> PMID:35364055
- Galnt1 (polypeptide N-acetylgalactosaminyltransferase 1): Galnt1<tm1.1Jxm>/Galnt1<tm1.1Jxm> PMID:25615642
- Slc6a4 (solute carrier family 6 (neurotransmitter transporter, serotonin), member 4): Slc6a4<tm1Kpl>/Slc6a4<tm1Kpl> PMID:16380550
- Smad6 (SMAD family member 6): Smad6<tm1Glvn>/Smad6<tm1Glvn> PMID:10655064
- Tgfb2 (transforming growth factor, beta 2): Tgfb2<tm1Doe>/Tgfb2<tm1Doe> PMID:11390347

Further genes annotated to more specific terms (3):
Zfpm2, Ntrk3, Efnb2
